Organism: Homo sapiens
Source: miEAA, miRTarBase mature

microRNAs (105):
- hsa-miR-106a-5p
- hsa-miR-106b-5p
- hsa-miR-122-5p
- hsa-miR-1238-3p
- hsa-miR-1277-5p
- hsa-miR-1278
- hsa-miR-148b-3p
- hsa-miR-15a-5p
- hsa-miR-15b-5p
- hsa-miR-16-5p
- hsa-miR-17-5p
- hsa-miR-181a-2-3p
- hsa-miR-181a-5p
- hsa-miR-181b-5p
- hsa-miR-181c-3p
- hsa-miR-181c-5p
- hsa-miR-181d-5p
- hsa-miR-186-3p
- hsa-miR-195-5p
- hsa-miR-204-3p
- hsa-miR-20a-5p
- hsa-miR-20b-5p
- hsa-miR-21-5p
- hsa-miR-302b-5p
- hsa-miR-302d-5p
- hsa-miR-30c-5p
- hsa-miR-3148
- hsa-miR-3154
- hsa-miR-3179
- hsa-miR-3192-5p
- hsa-miR-3194-3p
- hsa-miR-326
- hsa-miR-330-5p
- hsa-miR-3609
- hsa-miR-3613-3p
- hsa-miR-382-5p
- hsa-miR-4300
- hsa-miR-4314
- hsa-miR-4427
- hsa-miR-4433a-3p
- hsa-miR-4433a-5p
- hsa-miR-4433b-5p
- hsa-miR-4434
- hsa-miR-4448
- hsa-miR-4509
- hsa-miR-4516
- hsa-miR-4646-5p
- hsa-miR-4668-5p
- hsa-miR-4684-5p
- hsa-miR-4691-5p
- hsa-miR-4711-3p
- hsa-miR-4716-3p
- hsa-miR-4742-3p
- hsa-miR-4744
- hsa-miR-4768-3p
- hsa-miR-4796-3p
- hsa-miR-5003-5p
- hsa-miR-501-3p
- hsa-miR-502-3p
- hsa-miR-505-5p
- hsa-miR-506-5p
- hsa-miR-5088-3p
- hsa-miR-511-5p
- hsa-miR-519d-3p
- hsa-miR-526b-3p
- hsa-miR-548a-3p
- hsa-miR-548ah-5p
- hsa-miR-548ar-3p
- hsa-miR-548az-3p
- hsa-miR-548c-3p
- hsa-miR-548e-3p
- hsa-miR-548f-3p
- hsa-miR-550b-2-5p
- hsa-miR-554
- hsa-miR-5579-5p
- hsa-miR-5582-3p
- hsa-miR-5591-5p
- hsa-miR-5691
- hsa-miR-5703
- hsa-miR-6090
- hsa-miR-619-5p
- hsa-miR-625-5p
- hsa-miR-627-3p
- hsa-miR-6506-5p
- hsa-miR-6509-3p
- hsa-miR-670-3p
- hsa-miR-6726-5p
- hsa-miR-6749-3p
- hsa-miR-6758-3p
- hsa-miR-6770-5p
- hsa-miR-6792-3p
- hsa-miR-6794-5p
- hsa-miR-6805-3p
- hsa-miR-6827-5p
- hsa-miR-6830-3p
- hsa-miR-6834-3p
- hsa-miR-6886-3p
- hsa-miR-7110-3p
- hsa-miR-7150
- hsa-miR-767-5p
- hsa-miR-7705
- hsa-miR-920
- hsa-miR-93-5p
- hsa-miR-938
- hsa-miR-942-5p

microRNA set: TBL1XR1
